Organism: Homo sapiens
Source: CellMarker 2.0
Tissue: Prostate
Condition: normal

Marker genes (1):
- FOXP3 (forkhead box P3): review (PMID 32581061)

Cell type: Regulatory T(Treg) cell, Prostate
Cell Ontology: CL:0000815
Papers: High dose-rate brachytherapy of localized prostate cancer converts tumors from cold to hot. Journal for immunotherapy of cancer 2020 (PMID 32581061)
